Organism: Homo sapiens
Source: Enrichr library Rare Diseases AutoRIF ARCHS4 Predictions
Set type: genes associated with a disease
Resource: https://amp.pharm.mssm.edu/geneshot/

Genes (200):
ABR, ADAM22, ADCY1, AFDN, AFF4, AGAP1, AKAP6, ANK2, ANK3, AP3B2, APBA1, APLP1, APP, ARHGAP21, ARHGAP35, ARHGEF12, ARHGEF9, ARNT2, ATP1A3, ATP2A2, ATP2B2, ATP6V0A1, ATP9A, B3GAT1, BAIAP2,
BLTP1, BMPR2, BRSK1, BSN, CACNA1A, CACNA1B, CACNA2D1, CACNB4, CADM2, CADM3, CADPS, CAMK2B, CAMK2N1, CDC42BPB, CDK14, CDKL5, CELF3, CELSR2, CEP170B, CFAP61, CHL1, CKMT1B, CLASP2, CLCN4, CLIP3,
CMTM4, CNTN1, CPEB3, CPLX2, CTNND1, DAB2IP, DIRAS2, DLG2, DLG4, DLGAP1, DNAAF9, DNAJC6, DNM1, DOCK3, DPP6, DST, DYNC1H1, DYNLL2, ENC1, EPB41L1, EPB41L3, EXOC6B, FAM168A, FMNL2, GNA11,
GNAO1, GPRASP1, GRM5, GSK3B, HECTD4, HOOK3, INPP5F, KALRN, KAT7, KCNA2, KCNC1, KCNH1, KCNQ2, KIAA1549, KIAA1671, KIF1A, KIF1B, KIF3A, KIF3B, KIF3C, KIF5A, KIF5C, KLC2, KPNA5, L1CAM,
LMTK2, LONRF2, LSAMP, MAP1A, MAP2, MAP3K9, MAPK8IP2, MAPKBP1, MAPRE3, MAPT, MCF2L, MDGA1, MTCL2, MTURN, MYO5B, MYORG, MYT1L, NAPB, NCAM1, NCKAP1, NCS1, NDRG4, NEDD4L, NEO1, NF1,
NFASC, NOS1AP, NPTN, NRXN1, NTSR2, PAFAH1B1, PBX1, PCLO, PKD1, PLEKHA6, PLEKHG5, PLXNA1, PPFIA3, PPIP5K1, PPM1L, PPP2R2C, PREPL, PRUNE2, PSD3, PTPRK, PTPRN2, RAB6B, RABGAP1, RAP1GAP, RASGRF1,
RIMS3, RP3-403A15.5, RP5-1187M17.10, RTN4, SCAMP5, SCD5, SCN2A, SCN2B, SCRN1, SDK1, SENP7, SEPTIN3, SEZ6L2, SIPA1L2, SLC12A5, SLC22A17, SLC22A23, SLC6A17, SLC8A2, SNAP91, SORT1, SOWAHA, SPTAN1, SPTBN2, SPTBN4,
SRCIN1, SRRM3, SRRM4, STX1B, STXBP1, SV2A, SV2B, SYP, SYT1, SYT11, SYT7, TBC1D8B, TMEM59L, TMOD2, TPPP, TRIM2, TTLL7, UNC13A, UNC80, WDFY3, WNK2, YWHAG, ZBTB20, ZCCHC14, ZFYVE9

Gene list: Restless legs syndrome susceptibility to 4
